Stem cell, Pulmonary aorta
Mus musculus, CellMarker 2.0

Cell Ontology: CL:0000034
Papers: Perivascular adipose tissue-derived stromal cell contribute to vascular remodeling during aging. Aging cell 2019 (PMID 31087498)
Tissue: Pulmonary aorta
Condition: normal

Marker genes (1):
- Thy1 (thymus cell antigen 1, theta): reported as CD90; experiment (PMID 31087498)
